Organism: Homo sapiens
Source: DisGeNET, all sources
Class: Disease or Syndrome

Score below 0.1, mostly text-mined (36):
- MTOR (mechanistic target of rapamycin kinase)
- AFP (alpha fetoprotein)
- AGT (angiotensinogen)
- CALCA (calcitonin related polypeptide alpha)
- CEACAM5 (CEA cell adhesion molecule 5)
- KLF6 (KLF transcription factor 6)
- COX8A (cytochrome c oxidase subunit 8A)
- ACE (angiotensin I converting enzyme)
- DPP4 (dipeptidyl peptidase 4)
- FAP (fibroblast activation protein alpha)
- G6PC1 (glucose-6-phosphatase catalytic subunit 1)
- GATA6 (GATA binding protein 6)
- GCG (glucagon)
- GPT (glutamic--pyruvic transaminase)
- IL6 (interleukin 6)
- KRAS (KRas proto-oncogene, GTPase)
- LEP (leptin)
- LPL (lipoprotein lipase)
- MTX1 (metaxin 1)
- NPC1 (NPC intracellular cholesterol transporter 1)
- PCNA (proliferating cell nuclear antigen)
- PPARA (peroxisome proliferator activated receptor alpha)
- REN (renin)
- STK11 (serine/threonine kinase 11)
- TRBV20OR9-2 (T cell receptor beta variable 20/OR9-2 (non-functional))
- THRA (thyroid hormone receptor alpha)
- TNF (tumor necrosis factor)
- VEGFA (vascular endothelial growth factor A)
- FGF23 (fibroblast growth factor 23)
- SOAT2 (sterol O-acyltransferase 2)
- ADIPOQ (adiponectin, C1Q and collagen domain containing)
- FGF21 (fibroblast growth factor 21)
- CERS2 (ceramide synthase 2)
- HAMP (hepcidin antimicrobial peptide)
- MIR122 (microRNA 122)
- MIR221 (microRNA 221)

Disease: Liver mass
UMLS: C0240225
